GO term: interleukin-35 receptor binding
Species: Homo sapiens
Database: Gene Ontology annotations
Description: Binding to an interleukin-35 receptor.
Identifier: GO:0070748
Parent terms: is a cytokine receptor binding
Aspect: molecular function
Evidence codes: NAS non-traceable author statement

Complexes and other annotated entities (1):
- Interleukin-35 complex: enables, NAS PMID:30681737
